Organism: Rattus norvegicus
Source: miEAA, Cellular miRNAome Highly expressed mature

microRNAs (10):
rno-let-7c-5p, rno-let-7f-5p, rno-miR-142-5p, rno-miR-150-5p, rno-miR-181a-5p, rno-miR-191a-5p, rno-miR-21-5p, rno-miR-22-3p, rno-miR-92a-3p, rno-miR-99b-5p

microRNA set: Highly expressed in Endothelial progenitor cell
